Phenotype: Calcinosis
Species: Homo sapiens
Database: Human Phenotype Ontology gene annotations
Description: Formation of calcium deposits in any soft tissue.
Identifier: HP:0003761
Synonyms: Calcium buildup in soft tissues of body
Parent terms: is a Abnormal skeletal muscle morphology

Genes with this phenotype in their diseases (11):
- AGXT (alanine--glyoxylate aminotransferase): Primary hyperoxaluria type 1 (ORPHA:93598, very frequent)
- ANAPC1 (anaphase promoting complex subunit 1): Rothmund-Thomson syndrome type 1 (ORPHA:221008, very rare)
- CASR (calcium sensing receptor): neonatal severe primary hyperparathyroidism (OMIM:239200)
- GALNT3 (polypeptide N-acetylgalactosaminyltransferase 3): tumoral calcinosis, hyperphosphatemic, familial, 1 (OMIM:211900, 3/5)
- GEMIN4 (gem nuclear organelle associated protein 4): neurodevelopmental disorder with microcephaly, cataracts, and renal abnormalities (OMIM:617913)
- GNAS (GNAS complex locus): Pseudohypoparathyroidism type 1B (ORPHA:94089); Pseudohypoparathyroidism type 1A (ORPHA:79443, occasional); Pseudohypoparathyroidism type 1C (ORPHA:79444, occasional)
- LBR (lamin B receptor): Reynolds Syndrome (OMIM:613471)
- LMNA (lamin A/C): mandibuloacral dysplasia with type A lipodystrophy (OMIM:248370, 1/1)
- RECQL4 (RecQ like helicase 4): Rothmund-Thomson syndrome type 2 (ORPHA:221016, very rare)
- STX16 (syntaxin 16): Pseudohypoparathyroidism type 1B (ORPHA:94089)
- ZMPSTE24 (zinc metallopeptidase STE24): Mandibuloacral dysplasia with type B lipodystrophy (ORPHA:90154, frequent)
